microRNA set: lamellipodium morphogenesis (GO:0072673)
Species: Mus musculus
Database: miEAA, GO Annotations indirect mature

microRNAs (7):
- mmu-miR-9-5p
- mmu-miR-324-3p
- mmu-miR-26a-5p
- mmu-miR-34a-5p
- mmu-miR-541-5p
- mmu-miR-190a-5p
- mmu-miR-223-3p
